# UGGUGGG

Organism: Mus musculus
Source: miEAA, miRBase Seed family mature

microRNAs (1):
mmu-miR-6952-5p
